Kinase: OBSCN (obscurin, cytoskeletal calmodulin and titin-interacting RhoGEF)
Species: Homo sapiens
Database: KEA3, GTEx.coexp library
Content: genes co-expressed with the kinase across GTEx samples

Co-expressed genes (300):
YBX3, CASQ1, UTP11, CHRNB1, SLC22A5, TMEM201, COPS3, FHL3, CAV3, USP13, BTBD1, DCAF6, MLIP, ECPAS, KPNA4, MYOZ1, MRPS18B, ARIH2, MYOM1, WWP1, SIX4, PLA2G15, UBE2D4, PPTC7, CACNA1S,
RETREG1, E2F6, KBTBD12, OPTN, ASB10, DNASE1L1, CACNG1, DCUN1D2, TBX15, ACTN2, PPP2R3B, KPNA1, APOBEC2, PHKB, RPP14, MYF5, FITM1, MYL11, ZNF41, LINC01563, ZNF106, RPL3L, PTGES3L, ADSS1, RGS9BP,
PCBD2, AFG3L2, MRLN, OGDH, UCP3, TPM3, UBE3A, STYXL2, MRPS18A, PRECSIT, CFAP61, SMTNL2, CAND2, PERM1, SYPL2, NDUFB10, SLC29A2, RYR1, SRPK3, FXR1, ASB5, GNPAT, NRAP, ZYG11B, TCAP,
SNORA31B, TRIM52-AS1, ASB12, ENO3, PPP1R27, ABRA, QRSL1, RAI1-AS1, CACNB1, CMYA5, SCHIP1, ASB2, LRRC20, UBFD1, MYOT, EGLN1, CACNG6, PACSIN3, TAF12-DT, HJV, EPM2A, PRKCQ, CHRNA10, PRKAR2A, HADHA,
KLHL38, USP28, TMEM38A, USP38, LBX1, KPNA3, UBAC1, NT5C1A, ASB16, MYBPC1, FASTKD5, SAMM50, MYO18A, DUSP26, PITX3, ILRUN, ADSL, SMYD1, EEF1A2, NIPSNAP2, UBE2D3-AS1, XIRP2, TRIM54, CLIC5, GYS1,
ANKRD39, LRRC47, JSRP1, PLAA, TMEM38B, PSMD7, TRPT1, CAPN3, PRKAG3, PDLIM3, BEST3, AIMP2, CAVIN4, NEB, MACROD1, KLHL40, MTLN, CUL5, PYGM, POPDC3, SLC2A4, RBM24, PHKG1, CYB5R1, MRPL14,
TTN, CACNA2D1, MYL1, TNNC2, ITIH6, POPDC1-AS1, SPTB, RASA4B, COPS5, HSF2, PSMC1, VDAC1, NDUFV3, RRAGD, TMEM11, SGCG, RPUSD4, MRPL15, RNF123, TXLNB, CKM, CLTCL1, TEAD4, SRL, DPF3,
PGPEP1L, TRDN, KCNJ11, ZC3HC1, UNC45B, STRIT1, IP6K3, MYOM3, HIF1AN, ASB8, PRKAA2, FKBP3, PSMD3, BCL2L13, ALPK3, PROB1, RPP25L, DUSP13B, ASB11, ABLIM2, PHKA1, FXR2, STAC3, PPP1R3A, PLPP7,
SGCA, MAPK12, RNFT1-DT, KLHL30, TNNC1, PDHX, MYBPC2, TACC2, CLIP1, LINC01996, C10orf71, RAB12, PGM1, CAP2, POLR3GL, CUTC, PHYH, P2RX6, RAPSN, TMEM233, GMPR, MYO18B, MRPS9, PHTF2, TMEM143,
KCNA7, KLHL41, PFKM, RASA4, LMOD2, ACTA1, PDE4DIP, C19orf47, COQ8A, ANO5, LRRC2, PRKN, PARVB, NDUFB9, PPP3CC, LINGO4, SIX1, NFE2L1, COX10, IDI2, MB, NAA30, TRIM72, EMC6, ANKRD23,
TRIM63, FSD2, HADHB, LRRC39, PCNT, NEDD4, SNORD116-12, COX6A2, ART1, RAD23A, KLHL34, ART3, DTWD2, FEM1A, MDH2, OSBPL11, C22orf39, LMOD3, DUSP29, TMOD4, TNNI2, UBR3, MYF6, SLN, SPAG7,
SH3BGR, RTN2, CDC37L1, USO1, STK25, TNNI1, CHCHD3, CUL4A, KEAP1, JPH1, ENDOG, AK1, EPS15L1, BIN1, EYA4, MYPN, EIF2B3, SCN4A, MYOD1, CCDC43, ATP2A1, TNNT1, TNNT3, HEXIM2, MAFA
